Organism: Mus musculus
Source: Enrichr library MGI Mammalian Phenotype 2017
Set type: genes associated with a phenotype

Genes (35):
- Plcl1 (phospholipase C-like 1)
- A4galt (alpha 1,4-galactosyltransferase)
- Gabra4 (gamma-aminobutyric acid type A receptor subunit alpha 4)
- Cnr1 (cannabinoid receptor 1)
- Dgkb (diacylglycerol kinase, beta)
- Cacnb4 (calcium channel, voltage-dependent, beta 4 subunit)
- Gabrg2 (gamma-aminobutyric acid type A receptor, subunit gamma 2)
- Prkn (parkin RBR E3 ubiquitin protein ligase)
- Adcy5 (adenylate cyclase 5)
- Dao (D-amino acid oxidase)
- Cacna2d1 (calcium channel, voltage-dependent, alpha2/delta subunit 1)
- Kit (Kit proto-oncogene receptor tyrosine kinase)
- Calca (calcitonin/calcitonin-related polypeptide, alpha)
- Gabra1 (gamma-aminobutyric acid type A receptor subunit alpha 1)
- Nr1d2 (nuclear receptor subfamily 1, group D, member 2)
- S100a10 (S100 calcium binding protein A10 (calpactin))
- Chrm2 (cholinergic receptor, muscarinic 2, cardiac)
- Drd2 (dopamine receptor D2)
- Mgll (monoglyceride lipase)
- Kcnk2 (potassium channel, subfamily K, member 2)
- Gabbr2 (gamma-aminobutyric acid type B receptor subunit 2)
- Slc6a4 (solute carrier family 6 (neurotransmitter transporter, serotonin), member 4)
- Gabrb3 (GABRB3, gamma-aminobutyric acid type A receptor subunit beta 3)
- Slc17a8 (solute carrier family 17 (sodium-dependent inorganic phosphate cotransporter), member 8)
- Slc6a2 (solute carrier family 6 (neurotransmitter transporter, noradrenalin), member 2)
- Hltf (helicase-like transcription factor)
- Gabra2 (gamma-aminobutyric acid type A receptor subunit alpha 2)
- Gabbr1 (gamma-aminobutyric acid type B receptor subunit 1)
- Cacna1g (calcium channel, voltage-dependent, T type, alpha 1G subunit)
- Drd1 (dopamine receptor D1)
- Nr1i2 (nuclear receptor subfamily 1, group I, member 2)
- Upp1 (uridine phosphorylase 1)
- Mchr1 (melanin-concentrating hormone receptor 1)
- Lrrk2 (leucine-rich repeat kinase 2)
- Tacr1 (tachykinin receptor 1)

Gene set: MP:0009747 impaired behavioral response to xenobiotic
